Relations of Homo sapiens ARL14EP in curated interaction databases, through Pathway Commons

ARL14EP interacts with ACTR2 (BioGRID) [PMID 35271311]; APPL1 (BioGRID) [PMID 35271311]; ARL14 (IntAct) [PMID 21458045]; ARPC1A (BioGRID) [PMID 35271311]; ARPC2 (BioGRID) [PMID 35271311]; ATF7IP (IntAct/BioGRID) [PMID 28514442, 33961781, 35271311]; ATF7IP2 (BioGRID) [PMID 33961781, 35271311]; BCOR (BioGRID) [PMID 35271311]; BRK1 (BioGRID) [PMID 33961781]; CUL3 (BioGRID) [PMID 35563538]; DYNC2LI1 (BioGRID) [PMID 35271311]; FAF2 (IntAct/BioGRID) [PMID 26186194, 28514442, 33961781]; HSF2BP (BioGRID) [PMID 33961781]; IFT172 (BioGRID) [PMID 35831314]; KANK2 (IntAct/BioGRID) [PMID 32296183]; MAGEA1 (BioGRID) [PMID 33961781]; MYO1E (IntAct) [PMID 21458045]; PLEKHF2 (BioGRID) [PMID 21516116]; PNKD (IntAct/BioGRID) [PMID 26186194, 28514442]; RNF4 (BioGRID) [PMID 33961781]; RPS27A (BioGRID) [PMID 35271311]; SETDB1 (BioGRID) [PMID 35271311]; SETDB2 (IntAct/BioGRID) [PMID 25416956, 28514442, 31515488, 32296183, 33961781]; SNAP29 (BioGRID) [PMID 35271311]; VHL (IntAct/BioGRID) [PMID 28514442, 33961781].
ARL14EP interacts with XPO1 (BioGRID) [PMID 26673895]; YWHAB (BioGRID) [PMID 35271311]; YWHAE (BioGRID) [PMID 35271311]; YWHAG (BioGRID) [PMID 35271311]; YWHAH (BioGRID) [PMID 35271311]; YWHAQ (BioGRID) [PMID 35271311]; YWHAZ (BioGRID) [PMID 35271311]; ZMYM2 (BioGRID) [PMID 32891193].